# nafamostat

Organism: Homo sapiens
Source: DrugCentral

Targets (15):
- ST14 (ST14 transmembrane serine protease matriptase): pKi 10.7; enzyme
- TPSAB1 (tryptase alpha/beta 1): inhibitor; mechanism of action; pIC50 10; enzyme
- HPN (hepsin): pKi 9.28; enzyme
- ASIC2 (acid sensing ion channel subunit 2): blocker; pIC50 4.2; ion channel
- HGFAC (HGF activator): pKi 7.6; enzyme
- F2 (coagulation factor II, thrombin): pIC50 6.54; enzyme
- PLG (plasminogen): pIC50 6.62; enzyme
- KLK1 (kallikrein 1): pIC50 6.19; enzyme
- C1S (complement C1s): pIC50 6.85; enzyme
- TMPRSS2 (transmembrane serine protease 2): inhibitor; pIC50 7; enzyme
- C1R (complement C1r): inhibitor; mechanism of action; pIC50 6; enzyme
- ASIC3 (acid sensing ion channel subunit 3): blocker; pIC50 5.6; ion channel
- ASIC1 (acid sensing ion channel subunit 1): blocker; pIC50 4.9; ion channel
- PRSS1 (serine protease 1): inhibitor; mechanism of action; pIC50 7.77; enzyme
- F10 (coagulation factor X): pIC50 4.68; enzyme
